GO term: 4-hydroxyphenylpyruvate dioxygenase activity
Species: Bos taurus
Database: Gene Ontology annotations
Description: Catalysis of the reaction: 4-hydroxyphenylpyruvate + O2 = homogentisate + CO2.
Identifier: GO:0003868
Parent terms: is a oxidoreductase activity, acting on single donors with incorporation of molecular oxygen, incorporation of two atoms of oxygen
Aspect: molecular function
Evidence codes: IBA biological aspect of ancestor; IEA electronic annotation; ISS sequence or structural similarity

Genes annotated directly (2):
- HPD (4-hydroxyphenylpyruvate dioxygenase): enables, IEA; ISS; IBA
- HPDL (4-hydroxyphenylpyruvate dioxygenase like): enables, IEA
